nitric oxide transmembrane transporter activity (GO:0030184)
Homo sapiens, miEAA, GO Annotations indirect mature

microRNAs (1):
- hsa-miR-320a-3p
